# negative regulation of telomere capping

Organism: Rattus norvegicus
Source: Gene Ontology annotations
Aspect: biological process
Evidence codes: IEA electronic annotation; ISO sequence orthology

Any process that stops, prevents or reduces the frequency, rate or extent of telomere capping.

Genes annotated directly (5):
- Atm (ATM serine/threonine kinase): involved in, ISO
- Nbn (nibrin): involved in, ISO
- Rad50 (RAD50 double strand break repair protein): involved in, ISO
- Smg6 (SMG6 nonsense mediated mRNA decay factor): involved in, IEA; ISO
- Terf2 (telomeric repeat binding factor 2): involved in, IEA; ISO

Further genes annotated to more specific terms (4):
- Ercc1 (ERCC excision repair 1, endonuclease non-catalytic subunit)
- Ercc4 (ERCC excision repair 4, endonuclease catalytic subunit)
- Xrcc4 (X-ray repair cross complementing 4)
- Xrcc1 (X-ray repair cross complementing 1)

Identifier: GO:1904354
Synonyms: down regulation of telomere capping; down regulation of telomere end protection; down-regulation of telomere capping; down-regulation of telomere end protection; downregulation of telomere capping; downregulation of telomere end protection
Parent terms: is a negative regulation of telomere maintenance; is a regulation of telomere capping
Regulates: negatively regulates telomere capping
Child terms with annotated genes: negative regulation of protection from non-homologous end joining at telomere (4)
